GO term: cellular bud membrane
Species: Candida tropicalis MYA-3404
Database: Gene Ontology annotations
Description: The portion of the plasma membrane surrounding a cellular bud.
Identifier: GO:0033101
Synonyms: cellular bud plasma membrane
Parent terms: is a cellular anatomical structure; part of plasma membrane; part of cellular bud
Aspect: cellular component
Evidence codes: IEA electronic annotation

Genes annotated directly (2):
- FMP45 (Fmp45p): located in, IEA
- PHR1 (Phr1p): located in, IEA
